# KMS34

Organism: Homo sapiens
Source: Harmonizome dataset CCLE Cell Line Gene CNV Profiles
Set type: cell line
Association: gene-cell line associations by copy number variation of gene across cell lines
Measurement: copy number variation by microarray

cell line derived from haematopoietic_and_lymphoid_tissue (Cancer Cell Line Encyclopedia)

High copy number (359):
MIR585, FSIP1, ADAMTS14, KRT85, FAM66A, SLIT3, INTS10, LPL, ATP6V1B2, LZTS1, LZTS1-AS1, NAT1, NAT2, MIR218-2, LOC100128993, SORD, C8orf48, TENM2, RARS1, MIR103A1, MIR103B1, PANK3, FBLL1, WWC1, ASAH1,
TUSC3, SH2D4A, SLC18A1, PCM1, CSGALNACT1, MSR1, HSF2BP, FGL1, MIR383, PSD3, MUCL1, OR6C3, OR6C75, SLC7A2, FGF20, VPS37A, MTUS1, MTMR7, FIGNL2, SCN8A, MCRS1, PRPF40B, KCNH3, FAM186B, ACVRL1,
ANKRD33, PDGFRL, GXYLT1, LOC100335030, NR4A1, TAMALIN, ATG101, ACVR1B, LARP4, BCDIN3D, BCDIN3D-AS1, NCKAP5L, DCD, LACRT, GLYCAM1, OR6C1, OR6C65, OR6C2, OR6C76, MICU3, KRT80, OR6C68, OR6C70, CNOT7, ZDHHC2,
OR2AP1, TMT1B, OR10P1, LINC02874, TUBA1C, TUBA1A, TUBA1B, TMBIM6, ZCRB1, PPHLN1, DNAJC22, PRICKLE1, SPATS2, C1QL4, TROAP, LMBR1L, DHH, DIP2B, ATF1, TMPRSS12, MIR222, MIR221, YAF2, SLC11A2, HIGD1C,
LETMD1, LOC283332, FAIM2, PPP1R1A, PDE1B, NEUROD4, TESPA1, OR9K2, OR6C6, OR6C74, KRT73, OR6C4, OR10A7, TMEM198B, DNAJC14, MMP19, ORMDL2, GDF11, SARNP, RDH5, CD63, LINC00592, RHEBL1, KMT2D, CACNB3,
PRPH, GPD1, COX14, CERS5, PDZRN4, ASIC1, SMARCD1, ATP5MC2, CALCOCO1, KRT2, POU6F1, SMAGP, BIN2, GALNT6, CELA1, DAZAP2, TFCP2, CSRNP2, GTSF1, AQP2, AQP5, AQP6, RACGAP1, KRT86, NCKAP1L,
TMT1A, KRT72, KRT81, ESPL1, SLC61A1, PFDN5, MYG1, RBM33, ZNF740, SLC4A8, KRT7, KRT74, KRT82, KRT71, KRT75, LIMA1, MIR1293, FAM186A, PRKAG1, WNT1, DDN, WNT10B, RND1, DRC2, FKBP11,
DDX23, ARF3, FMNL3, MIR3198-2, SMUG1, CBX5, HNRNPA1, LINC02381, NFE2, MIR4701, ADCY6, SPMIP11, HOXC9, MIR196A2, HOXC8, HOXC6, HOXC11, HOXC10, LOC100240735, HOXC13, HOTAIR, LOC100240734, HOXC13-AS, HOXC12, ATF7,
LOC100652999, KRT77, KRT4, KRT3, KRT1, KRT79, KRT78, KRT76, KRT18, KRT8, IGFBP6, RARG, NPFF, CSAD, AAAS, PUS7L, IRAK4, TWF1, ADAMTS20, RPS26, RAB5B, PMEL, IKZF4, SUOX, CDK2,
DGKA, PA2G4, RPL41, ZC3H10, PYM1, ITGB7, NELL2, SP7, GPR84, BLOC1S1-RDH5, BLOC1S1, MIR148B, ITGA7, SLC39A5, KRT6B, KRT6A, KRT5, KRT84, TNS2, HOXC5, HOXC4, MIR615, FLJ12825, MIR4698, CNPY2,
LOC283335, SOAT2, ESYT1, MYL6, MYL6B, ZNF385A, COPZ1, SMARCC2, KRT6C, CCNT1, SNORA2B, SNORA2A, MIR1291, SNORA2C, KANSL2, ITGA5, SLC38A4, KRT83, KIF21A, SLC2A13, IL23A, PAN2, STAT2, APOF, AMHR2,
TARBP2, PRR13, MAP3K12, PCBP2, EIF4B, TIMELESS, MIP, SPRYD4, TMEM117, SP1, NABP2, RBMS2, LINC00938, CS, COQ10A, LRRK2, GLS2, ANKRD52, AMIGO2, REDIC1, ABCD2, CNTN1, SNORD59A, SNORD59B, ATP5F1B,
BAZ2A, RNF41, SLC38A1, SCAF11, SDR9C7, RDH16, SLC38A2, PTGES3, ARID2, NACA, HSD17B6, STAT6, SPRYD3, SLC16A7, PRIM1, SHMT2, COXFA4L2, LRIG3, ZBTB39, ACKR5, TAC3, MYO1A, NAB2, R3HDM2, STAC3,
SLC19A1, MIR1228, NXPH4, NEMP1, LRP1, PRPS2, ALG10B, THAP1, MIR4469, RNF170, CHRNA6, OR4F21, HOOK3, ARHGAP9, POT1, MIR486-1, NKX6-3, HYAL6P, WASL, HYAL4, NDUFA5, IQUB, LMOD2, ASB15, TMEM229A,
SPAM1, GPR37, LOC154872, INHBC, MARS1, DDIT3, TAS2R16, RNF133, RNF148

Low copy number (571):
LINC00379, LINC00615, NAV3, OSBPL8, ZDHHC17, CSRP2, LUM, E2F7, METTL25, EPYC, MIR618, CCER1, MIR4699, KERA, CCDC59, RNU6-52P, IL21, IL2, LIN7A, LINC00442, DCN, ACSS3, SLC29A4, TUBA3C, BLTP1,
MORC2-AS1, MORC2, TUG1, SYNJ2-IT1, HTT, ADAD1, ETFBKMT, DENND5B-AS1, LINC00221, RARS2, SLC35A1, AKIRIN2, SPACA1, LINC01590, CGA, GJB7, ORC3, SYNJ2, CNR1, SMIM8, LGR5, MIR103B2, MIR103A2, PANK2, ANKRD20A9P,
LINC01433, ADRA1D, CENPB, SPEF1, CFAP206, ZNF292, TMTC2, ADISSP, RNF24, HSPA12B, APOA5, ZPR1, CDC25B, AP5S1, SMOX, ARHGAP24, MIR2113, BUD13, CD74, TCOF1, RPS14, ARSI, CAMK2A, MYOZ3, RBM22,
C6orf163, ATP8A2, PPFIA2, CDX1, SMIM3, HMGXB3, TIGD6, SLC26A2, ANKRD26P3, PDE6A, SYNPO, DCTN4, LINC00900, ADAM6, SLC6A7, NDST1, TAF7, PCDHB4, SLC25A2, PCDHB2, PCDHB1, PCDHGB8P, PCDHB5, PCDHB6, PCDHB14,
PCDHB18P, PCDHB19P, PCDHB15, FCHSD1, HDAC3, LOC100505658, ARAP3, RELL2, PCDHB17P, VTRNA1-1, VTRNA1-3, HARS2, HARS1, ZMAT2, IL18, TEX12, PIH1D2, NKAPD1, CRYAB, FDXACB1, C11orf52, DLAT, DIXDC1, HSPB2-C11orf52, HSPB2,
ALG9, PPP2R1B, PCDHB3, PCDHAC1, PCDHA13, PCDHA12, PCDHAC2, PCDHB16, PCDHB7, PCDHB8, TTTY22, ANKK1, NCAM1-AS1, TMPRSS5, VTRNA1-2, MIR4301, CSF1R, PPARGC1B, PDGFRB, CLDN25, DCTN1, DCTN1-AS1, WDR54, RTKN, C2orf81,
PLET1, BCO2, SDHD, TIMM8B, PTS, CFAP68, SPRY4, GNPDA1, RNF14, SIK2, PCDHB12, PCDHB11, PCDHB13, PCDH1, LOC729080, DIAPH1, NDFIP1, PCSK7, LOC100652768, TAGLN, TTC12, NXPE2, ZW10, HTR3A, USP28,
CADM1, MIR5197, SIDT2, DAZ1, PCDHB9, PCDHB10, PCDH12, HTR3B, REXO2, CTSO, STMND1, NXPE4, DELE1, SCGB3A2, NNMT, YIPF5, KCTD16, HMHB1, ARHGAP26-AS1, IRGM, PAFAH1B2, PCDHGC3, PCDHGC5, PCDHGC4, NXPE1,
C11orf71, RBM7, RET, ZNF300, GPX3, ZNF300P1, ZBTB16, POU4F3, TP53TG3D, MAVS, SPINK1, SLC36A2, WIPI2, CCDC69, GM2A, RBAKDN, RBAK-RBAKDN, RBAK, RNF216P1, DRD2, TNIP1, OR11H12, TCERG1, GPR151, LARS1,
RBM27, NR3C1, ATOX1, PPP2R2B-IT1, STK32A, SLC36A1, JAKMIP2, OCM, NCAM1, MIR4648, LFNG, BRAT1, AMZ1, DIAPH2, LOC642426, SPARC, GRXCR2, LINC00226, SLC30A5, JAKMIP2-AS1, PCDHGA2, PCDHGA6, PCDHGA1, PCDHGA5, PCDHGA7,
PCDHGA12, PCDHGA3, PCDHGA4, PCDHGA8, PCDHGB1, PCDHGB7, PCDHGB6, PCDHGB5, PCDHGB4, PCDHGA9, PCDHGB2, PCDHGA10, PCDHGA11, PCDHGB3, SIK3, DCUN1D4, MIR4656, AP5Z1, PAPOLB, RADIL, CHST12, TTYH3, RNF216-IT1, G3BP1, INTS15,
ZNF853, ZDHHC4, SLC6A10P, SPATA18, SGCB, LRRC66, NMUR2, FSCN1, ACTB, MMD2, FBXL18, MIR589, GNA12, TTTY20, TSPY1, TSPY8, PRELID2, PLAC8L1, RAC1, KDELR2, FAM220A, GRID2IP, PMS2CL, LRR1, RPS29,
MGAT2, DNAAF2, RPL36AL, OCIAD2, USP42, AIMP2, DPYSL3, LINC01599, VCPKMT, RNF216, ARF6, NEMF, KLHDC2, FAM197Y2, FAM197Y5, FOXK1, ELFN1, SRD5A3-AS1, SRD5A3, MRM2, NUDT1, ZNF12, USP46, KLHDC1, POLE2,
EIF2AK1, LNX1-AS1, HAND1, SLC10A4, ANKRD30BP2, SH3RF2, PSMG3-AS1, TMEM184A, TFAMP1, INTS1, PSMG3, MAFK, UNCX, LINC01588, MIR3141, CTNNA2, MIR4655, TMPRSS11A, UBA6-DT, GNRHR, UBA6, PMS2, TMEM165, DAGLB, PDCL2,
RASL11B, SNX8, GLRA1, TMX1, LINC00640, CYTH3, L2HGDH, SOS2, RPL21P44, FGF1, NMU, FERMT2, ZNF890P, EPHA5-AS1, MICALL2, ZFAND2A, YTHDC1, CYP2W1, XTBD1, IQCE, TMPRSS11B, FTLP10, TMPRSS11BNL, MIR339, SNORA26,
DANCR, MIR4449, TMPRSS11GP, STAP1, CLOCK, ERVMER34-1, LINC01618, RNU6-35P, DMAC2L, CDKL1, SLAIN2, CNOT8, CEP135, OCIAD1, CHIC2, FIP1L1, LNX1-AS2, ABHD12B, TNRC18, TECRL, PTGER2, PTGDR, TXNDC16, FAXDC2, GNPNAT1,
POTEM, OR11H1, COX19, UBE2B, MIR3661, TCF7, SKP1, GSTTP2, ARHGAP26, CARD11, CWH43, CRACD, TMPRSS11D, RTRAF, MAP4K5, FRMD6-AS1, SLC36A3, COXFA4, NFXL1, NIPAL1, GGTLC1, GEMIN5, CST13P, CST8, GSX2,
PYGL, TRIM9, ERO1A, NID2, PDGFA, FLJ44511, KIF4B, CDKL3, LSM11, THG1L, C5orf52, PDGFRA, BMP4, MIR5580, PROKR2, UCHL1, PCNA-AS1, PCNA, TMEM230, PPAT, NSUN7, CENPC, PAICS, AASDH, ARL9,
GPR146, ATL1, FOXL3-OT1, LOC442497, MIR548Y, COMMD8, NXT1, CST2, DCAF4L1, SLC30A9, HCG4B, CLINT1, CSTL1, CST9, CST4, CST3, TMEM106B, SHISA3, SPINK2, ANXA6, FLJ33581, CNGA1, MRPL22, CSRNP3, NOA1,
POLR2B, PDS5A, LOC401127, ZAR1, LIAS, UGDH, EXOC1, GNG2, RPL10L, PHOX2B, SELENOM, INPP5J, PRKAR1B, DNAAF5, TSPY4, TSPY3, FRYL, C5orf15, CHRNA9, SOX30, MIR4802, PPP2CA, CNIH1, CGRRF1, GMFB,
CDKN3, HAVCR1, PPP1R2B, HAVCR2, TIMD4, KDR, GARIN3, MED7, FSCB, SAV1, NPAP1, GIN1, NKX2-2, XG, GZF1, NAPB, CD93, LINC00656, CORIN, CST1, TMEM33, SNCAIP-AS3, VWDE, SUN1, GET4,
ADAP1, TOP1P2, GRAMD2B, PIWIL3, REST, GUF1, YIPF7, PDLIM4, SLC22A4, MIR3936, HSPA4, WDR19, ZCCHC10, P4HA2, RPL9, GDF9, SOWAHA, LEAP2, SHROOM1, UQCRQ, RFC1, LOC644145, CST11, IL3, LNX1,
CSF2, DDHD1, LINC00992, SNORD127, BEND4, STYX, PSMC6, SLC23A2, PRND, PRNP, PRNT, MIR4460, SMTN, PSMA3, KIAA0586, DACT1, TIMM9, TOMM20L, PLA2G3, VDAC1, LOC642846
